Organism: Homo sapiens
Source: Harmonizome dataset TargetScan Predicted Conserved microRNA Targets
Set type: microRNA
Association: target gene-microRNA associations predicted using conserved miRNA seed sequences
Measurement: association by computational motif search

Genes (436):
IRF2BP2, TLE4, VMA21, PAXBP1, PALD1, CYB561D1, CDX1, MBTD1, MYO1D, LCA5, MBNL3, C2orf80, CEBPB, OTUB2, FBXO22, JARID2, HERC4, ATXN1L, LPAR6, SGK3, ANKRD6, G2E3, GDF6, SAP30L, C8orf44-SGK3,
PSIP1, GPM6B, USP43, TPRKB, H3-3A, GNAS, DYNC1I1, RNF123, ACTA1, WBP1L, PTPN2, SMAD2, TSHZ3, SP1, C3orf18, ZBTB38, STXBP5L, FAM135A, HAUS6, SLC2A12, BOC, GCNT1, DHX40, PLD5, WWC1,
LRP1B, TRPM8, LSM14A, AGTRAP, EN2, ARID2, CSF1R, FBXL17, TAPT1, PRKAR1A, RAB11FIP2, CSRNP2, ZNF236, HBP1, MAP3K14, ANKFY1, SMAD1, BSDC1, KDM5B, FOS, COL21A1, UPP2, DNAJB1, MAP3K10, KDM2A,
RPS6KA3, TRIM32, CARHSP1, SOX11, CHD9, MYBL1, NDFIP1, LRRC8B, TENM3, ZNF518B, SLC33A1, PCDH9, TP53INP1, ZPLD1, MTREX, DCLRE1A, IAPP, CLDN1, SMARCA4, TRIM23, TMEM33, RELA, BAG5, RBAK, TMEM202,
CSNK1G2, USP14, ATP2B3, SDCBP, BNC2, WEE1, G3BP2, SEC14L5, CDC73, PODN, HNRNPA3, ZIC3, MIER3, AICDA, DMTF1, WDR45, TERF1, RCOR1, VPS18, USP8, ZNF248, MYB, AGO4, REPS2, SOCS1,
KRAS, KCTD3, CHAF1A, AAK1, MPEG1, TOMM20, ZNF652, CLCN5, PHC2, DET1, RAPH1, COLGALT1, ZNF618, HIVEP2, SPI1, WNK3, OGN, BRD1, BCL10, SAMD12, BTBD3, RORA, SLC35F5, BAIAP2L1, MYO10,
ZKSCAN8, TRAF3, MEF2A, FXR1, ANTXR2, TAB2, GPD1L, SATB1, STRN3, PITPNM3, ILF3, SPTY2D1, FAM133A, TCF7L2, IKBKE, ARID4A, SLA, RCN2, SP3, LINC02860, CBL, NRG3, CUX1, GAB3, KSR1,
FZD5, CACUL1, ATP6V1G1, ECT2L, OTULINL, UQCRB, FUT9, ARL5B, EYA2, FGF9, ZMYM2, GSK3B, MEIS1, RAB5C, PHC3, S1PR1, FBXO11, BDNF, RRAGB, LAT2, ACTR10, CAB39, ELOC, PDK1, PKN2,
RICTOR, OLFML3, RAB6A, RAB34, RNF149, SYVN1, CHCHD7, VTI1A, LCOR, RSPO2, F13A1, NGEF, CARD11, KANSL1, NOVA1, CD99L2, CD274, BRWD1, TRIM44, MAP4K4, C1QL2, SCN1A, ST8SIA2, ETNK2, TMPRSS11BNL,
ZSWIM6, INPP5D, PDE7A, PTAR1, FGF7, DNAJB7, LNPK, THAP6, KLHL32, S100PBP, VAV3, E2F2, IL6R, RHEB, MID2, PDS5A, GABRA1, SIRT1, FEZ2, SLC12A6, IGDCC4, MGP, AGL, EHD1, SEPTIN11,
ITK, VCF1, TCIM, ATP6V1C1, TOMM34, SUFU, RPS6KA6, YWHAZ, LNX2, COPS3, RREB1, SOX10, FBXO33, HOOK1, SLC39A10, USP48, NUDT4, CREB1, EHF, KAT2A, SPTSSA, PIK3R1, UST, SOCS6, ZNF644,
BCORL1, RAP1B, TMEM250, MYLK, JADE1, BACH1, FUBP1, ZBTB18, HSDL1, KDM7A, XRN1, BPIFB2, PANK1, RBMS3, SFXN2, NFASC, UQCR11, NR1H3, MEX3B, ETS1, PEA15, HCFC2, ZNRF3, MON1A, CTLA4,
SMIM13, IL13, CTTNBP2NL, STON1, LAMP2, ARRB2, SALL1, EMP2, ANTXR1, MAFB, KCTD7, ZFP3, SPOCK1, ZBTB39, KPNA4, SKI, TRPS1, RAPGEF5, NKX3-1, NUFIP2, ZNF703, NR1D2, PAPLN, KLHL8, GPR85,
ACVR2A, RPTOR, YWHAE, SIM2, CCND1, C6orf89, TSPAN14, TM9SF3, CCNT2, TRIM2, LINC03122, KPNA1, DCUN1D3, RLIM, CSF2RB, BCLAF3, LRRC59, MIDN, PSKH1, OSBPL2, SERTAD2, SETD7, TBC1D15, ABL2, DOK6,
WNK1, RGL1, PATJ, NAA50, N4BP1, EPAS1, USP9X, TGFBR2, PEG3, PAM, FYRD1, SOS1, CEP41, RHOQ, CA13, TRAK2, ENTPD7, SORL1, BRWD3, HAPLN2, SOX1, TFDP2, APC, SHOX, ASXL1,
RAB3B, SLC35E2A, SLC35E2B, UNC5C, ZMYND11, SSH2, ETV1, KLF3, FOXO3, MARK2, CAMTA1, FOXK1, HMGB3, CCSER2, CHD7, TADA2B, SMARCAD1, ULK2, QKI, TCF4, NFAT5, NAV3, KCNA1, STX6, MAP3K13,
SEMA5A, VPS53, TMEM245, PEG10, PTPRJ, SPRED1, EBF1, PALM2AKAP2, CACNA1C, GRSF1, ACVR2B, USP31, ELL2, SPIN3, SATB2, MFAP3, SHANK2, TLCD5, INKA2, PAK2, APBB2, SH3PXD2A, IL6ST, PDPR, DGKB,
PARD3B, RTKN2, JCAD, NFIA, BCAT1, PURB, DUSP7, STK38L, TIA1, ZBTB41, GOLGA3

Gene set: hsa-miR-155
Link: http://www.targetscan.org/cgi-bin/targetscan/vert_70/targetscan.cgi?mirg=hsa-miR-155
